GO term: methylisocitrate lyase activity
Species: Saccharomyces cerevisiae S288C
Database: Gene Ontology annotations
Description: Catalysis of the reaction: (2S,3R)-3-hydroxybutane-1,2,3-tricarboxylate = pyruvate + succinate.
Identifier: GO:0046421
Synonyms: 2-methylisocitrate lyase activity
Parent terms: is a oxo-acid-lyase activity
Aspect: molecular function
Evidence codes: EXP inferred from experiment; IBA biological aspect of ancestor; IDA direct assay; IEA electronic annotation

Genes annotated directly (2):
- ICL1 (isocitrate lyase 1): enables, EXP PMID:3059712; EXP PMID:4259654; IEA
- ICL2 (methylisocitrate lyase ICL2): enables, IDA PMID:11092862; IEA; IBA
